Organism: Mus musculus
Source: Enrichr library MGI Mammalian Phenotype 2017
Set type: genes associated with a phenotype

Genes (28):
Il10, Slc43a2, Cd36, Pde3b, Hsd17b4, Mboat7, Acsbg1, Insr, Ucp3, Acadl, Pex10, Fabp3, Abcd1, Cyp27a1, Amacr, Pex7, Ppard, Hadh, Hsd3b7, Scp2, Decr1, Ndufs6, Txnip, Slc2a2, Gk,
Tgfbr2, Lpin1, Abcd2

Gene list: MP:0005281 increased fatty acid level
